fat content increased WBPhenotype:0001184
Caenorhabditis elegans, WormEnrichr library RNAi Phenotypes WormBase 2018

Set type: genes associated with a phenotype

Genes (241):
aat-3, acdh-10, acdh-7, acox-1.2, acox-1.3, acox-1.4, acs-1, acs-2, acs-4, acs-5, adpr-1, aipr-1, alh-1, ard-1, atf-2, atgl-1, atp-2, atp-3, bec-1, bus-24, C03H5.4, C04G2.5, C09G12.5, C18H9.5, C24F3.2,
C34F6.11, C44E4.5, C45E1.5, C50D2.1, cbp-1, clec-227, col-117, col-119, col-125, col-178, col-179, col-3, cox-7C, cpt-6, crf-1, D1054.1, daf-16, daf-2, daf-22, decr-1.1, dlgr-1, dohh-1, dur-1, E04F6.6, ech-1.1,
ech-3, ech-8, ech-9, EEED8.2, egl-20, elk-2, elo-1, F12E12.2, F15B9.10, F25G6.9, F25H8.2, F31F6.1, F31F6.2, F31F6.3, F33D4.6, F46C5.6, F47B8.3, F47B8.4, F49C12.15, F49F1.4, F52C12.2, F54C9.7, F56A4.3, F56B3.2, F56D5.9,
fbxa-172, fbxa-185, fbxa-189, fbxa-50, fbxa-51, fbxa-54, fbxa-55, fbxa-56, fbxa-59, fbxa-60, fdgt-1, fdgt-2, fil-1, fil-2, frk-1, glr-7, gst-10, H05L14.2, herc-1, hil-8, hlh-15, hlh-28, hlh-29, hsp-3, hsp-4,
icd-2, igcm-3, inos-1, ire-1, islo-1, K02E10.4, K02E10.5, K07A1.13, K09C4.5, kat-1, kin-1, klf-1, klf-3, kri-1, lbp-5, lbp-9, lid-1, lin-1, lipl-4, lips-1, lips-11, lips-12, lips-13, lips-2, lpr-1,
ltah-1.2, M70.1, M70.3, mafr-1, maoc-1, maph-1.1, maph-1.2, maph-1.3, marc-5, mbr-1, mks-5, mlst-8, msd-1, msd-2, msd-3, msp-10, msp-36, msp-38, msp-56, msp-76, msp-77, msp-78, msp-79, mstr-2, mtch-1,
ndub-10, nhr-10, nhr-109, nhr-12, nhr-137, nhr-142, nhr-16, nhr-178, nhr-234, nhr-273, nhr-28, nhr-41, nhr-45, nhr-49, nhr-64, nhr-66, nhr-68, nhr-70, nhr-79, nhr-8, nhr-86, nhr-91, nlp-11, nmat-2, nog-1,
npr-16, nspg-9, nuo-1, oig-2, peb-1, pept-1, pes-9, piki-1, pmp-1, pmp-2, pmt-1, prx-5, R07A4.2, R105.1, R105.5, R10D12.10, R11H6.5, rict-1, rpy-1, sams-1, sams-5, sdz-24, sem-5, sft-4, sgk-1,
sinh-1, sol-1, sra-26, srbc-42, sri-33, sri-34, sru-1, sru-31, srw-103, srz-37, ssp-10, ssp-16, ssp-9, str-78, swt-1, T04C9.1, T04C9.2, T07F8.1, T12A2.5, T14B1.1, T14B4.8, T19D12.3, T27A8.4, tass-1, tmem-39,
tram-1, trmt-10A, trpp-12, ttbk-5, ttr-48, twk-8, ucp-4, ugt-21, Y11D7A.8, Y67A6A.1, Y73C8C.4, ZC513.2, ZK1321.1, ZK430.5, ZK550.6, ztf-6
